Cerebrumcerebral cortex
Rattus norvegicus, miEAA, Published expressed tissue mature

microRNAs (275):
rno-miR-24-2-5p, rno-miR-873-5p, rno-miR-154-5p, rno-miR-181a-1-3p, rno-miR-290, rno-miR-325-3p, rno-miR-337-3p, rno-miR-672-5p, rno-miR-551b-3p, rno-miR-22-5p, rno-miR-107-3p, rno-miR-328a-3p, rno-let-7d-3p, rno-miR-136-5p, rno-miR-29a-5p, rno-miR-19a-3p, rno-miR-322-5p, rno-miR-124-3p, rno-miR-423-5p, rno-miR-331-3p, rno-miR-455-3p, rno-miR-93-5p, rno-miR-101b-3p, rno-miR-145-5p, rno-miR-143-3p,
rno-miR-27a-3p, rno-miR-3559-5p, rno-miR-362-3p, rno-miR-124-5p, rno-miR-592, rno-miR-24-3p, rno-miR-221-5p, rno-miR-542-3p, rno-miR-132-5p, rno-miR-26a-5p, rno-miR-378a-5p, rno-miR-3584-5p, rno-let-7e, rno-miR-204-5p, rno-miR-664-3p, rno-miR-582-5p, rno-miR-34c-5p, rno-let-7a-1-3p, rno-miR-369-5p, rno-miR-30e-3p, rno-miR-135b-5p, rno-miR-466b-3p, rno-miR-130a-3p, rno-miR-376c-3p, rno-miR-342-3p,
rno-miR-410-3p, rno-miR-490-3p, rno-miR-135a-5p, rno-miR-30c-5p, rno-miR-342-5p, rno-let-7b-3p, rno-miR-99b-5p, rno-miR-223-3p, rno-miR-100-5p, rno-miR-92a-3p, rno-miR-150-5p, rno-miR-186-5p, rno-miR-322-3p, rno-miR-152-3p, rno-let-7d, rno-miR-382-5p, rno-miR-138-2-3p, rno-miR-129-5p, rno-miR-450a-5p, rno-miR-376b-3p, rno-miR-20b-5p, rno-miR-598-3p, rno-miR-151-5p, rno-miR-299a-5p, rno-miR-9a-3p,
rno-miR-137-3p, rno-miR-382-3p, rno-miR-378a-3p, rno-miR-323-3p, rno-miR-125a-3p, rno-miR-350, rno-miR-154-3p, rno-miR-99a-3p, rno-miR-532-3p, rno-miR-212-5p, rno-miR-23b-3p, rno-let-7i, rno-miR-667-3p, rno-miR-380-3p, rno-miR-325-5p, rno-miR-488-3p, rno-miR-674-3p, rno-miR-30d-5p, rno-miR-16-5p, rno-miR-338-3p, rno-miR-340-5p, rno-miR-335, rno-miR-30c-2-3p, rno-miR-101a-3p, rno-miR-98-5p,
rno-miR-133b-3p, rno-miR-2985, rno-miR-434-5p, rno-miR-702-3p, rno-miR-142-3p, rno-let-7b, rno-miR-505-5p, rno-miR-15b-5p, rno-miR-497-5p, rno-miR-409a-3p, rno-miR-140-5p, rno-miR-181a-5p, rno-miR-185-5p, rno-miR-652-3p, rno-miR-381-3p, rno-miR-872-5p, rno-let-7f-5p, rno-miR-30b-5p, rno-miR-9a-5p, rno-miR-26b-5p, rno-miR-664-2-5p, rno-miR-328a-5p, rno-miR-126a-5p, rno-miR-214-3p, rno-miR-25-3p,
rno-miR-125b-5p, rno-miR-494-3p, rno-miR-191a-3p, rno-miR-128-2-5p, rno-miR-127-3p, rno-miR-7a-5p, rno-miR-212-3p, rno-miR-499-5p, rno-miR-206-3p, rno-miR-127-5p, rno-miR-23a-3p, rno-miR-1949, rno-miR-490-5p, rno-miR-218a-5p, rno-miR-484, rno-miR-340-3p, rno-miR-674-5p, rno-miR-542-5p, rno-miR-411-3p, rno-miR-132-3p, rno-miR-222-3p, rno-let-7c-5p, rno-miR-195-5p, rno-miR-376a-3p, rno-miR-31a-5p,
rno-miR-500-3p, rno-miR-194-5p, rno-miR-125a-5p, rno-miR-140-3p, rno-miR-19b-3p, rno-miR-541-5p, rno-miR-181c-5p, rno-miR-495, rno-miR-137-5p, rno-miR-30a-3p, rno-miR-181b-5p, rno-miR-192-5p, rno-miR-30b-3p, rno-miR-421-3p, rno-miR-7b, rno-miR-345-5p, rno-miR-199a-3p, rno-miR-770-3p, rno-miR-219a-2-3p, rno-miR-383-5p, rno-miR-539-5p, rno-miR-92b-3p, rno-miR-129-2-3p, rno-miR-344b-3p, rno-miR-28-5p,
rno-let-7a-5p, rno-miR-296-5p, rno-miR-874-3p, rno-miR-652-5p, rno-miR-21-5p, rno-miR-3588, rno-miR-193a-3p, rno-miR-153-3p, rno-miR-10a-5p, rno-miR-3573-3p, rno-miR-431, rno-miR-139-5p, rno-miR-543-3p, rno-miR-30a-5p, rno-miR-34b-5p, rno-miR-505-3p, rno-miR-365-3p, rno-miR-324-5p, rno-miR-29b-3p, rno-miR-496-3p, rno-miR-370-3p, rno-miR-409a-5p, rno-miR-381-5p, rno-miR-379-5p, rno-miR-369-3p,
rno-miR-1188-3p, rno-miR-377-3p, rno-miR-3549, rno-miR-301a-3p, rno-miR-433-5p, rno-miR-106b-5p, rno-miR-361-3p, rno-miR-466b-5p, rno-miR-330-3p, rno-miR-210-3p, rno-miR-374-5p, rno-miR-487b-3p, rno-miR-29a-3p, rno-miR-532-5p, rno-miR-434-3p, rno-miR-324-3p, rno-miR-300-5p, rno-miR-17-5p, rno-miR-103-3p, rno-miR-146a-5p, rno-miR-1224, rno-miR-29c-3p, rno-miR-199a-5p, rno-miR-352, rno-miR-29c-5p,
rno-miR-326-3p, rno-miR-126a-3p, rno-miR-33-5p, rno-miR-3544, rno-miR-425-5p, rno-miR-99a-5p, rno-miR-300-3p, rno-miR-22-3p, rno-miR-138-5p, rno-miR-361-5p, rno-miR-758-3p, rno-miR-7a-2-3p, rno-miR-27b-3p, rno-miR-433-3p, rno-miR-129-1-3p, rno-miR-344a-3p, rno-miR-34a-5p, rno-miR-338-5p, rno-miR-7a-1-3p, rno-miR-582-3p, rno-miR-411-5p, rno-miR-376b-5p, rno-miR-3085, rno-miR-329-3p, rno-miR-337-5p,
rno-miR-543-5p, rno-miR-483-3p, rno-miR-190a-5p, rno-miR-341, rno-miR-146b-5p, rno-miR-136-3p, rno-miR-384-3p, rno-miR-320-3p, rno-miR-1-3p, rno-miR-347, rno-miR-221-3p, rno-miR-139-3p, rno-miR-20a-5p, rno-miR-376a-5p, rno-miR-181d-5p, rno-miR-485-5p, rno-miR-466b-2-3p, rno-miR-148b-3p, rno-miR-344b-5p, rno-miR-384-5p, rno-miR-379-3p, rno-miR-128-3p, rno-miR-30e-5p, rno-miR-1-5p, rno-miR-219a-5p
